Heterotaxy with polysplenia or asplenia
Homo sapiens, Enrichr library Rare Diseases AutoRIF Gene Lists

Set type: genes associated with a disease
Resource: https://amp.pharm.mssm.edu/geneshot/

Genes (131):
- NUCLEOLIN (nucleolin multifunctional protein)
- STRADA (STE20 related adaptor alpha)
- NODAL (nodal growth differentiation factor)
- BCR (BCR activator of RhoGEF and GTPase)
- CYP26B1 (cytochrome P450 family 26 subfamily B member 1)
- ACVR2B (activin A receptor type 2B)
- NR5A1 (nuclear receptor subfamily 5 group A member 1)
- ADAMTS13 (ADAM metallopeptidase with thrombospondin type 1 motif 13)
- NKX2-5 (NK2 homeobox 5)
- SP7 (Sp7 transcription factor)
- SMS (spermine synthase)
- EVC (EvC ciliary complex subunit 1)
- MYD88 (MYD88 innate immune signal transduction adaptor)
- MARCO (macrophage receptor with collagenous structure)
- SOX9 (SRY-box transcription factor 9)
- NKX2-3 (NK2 homeobox 3)
- CD38 (CD38 molecule)
- JAK2 (Janus kinase 2)
- RPSA (ribosomal protein SA)
- PKLR (pyruvate kinase L/R)
- CCL5 (C-C motif chemokine ligand 5)
- TAT (tyrosine aminotransferase)
- DNAH5 (dynein axonemal heavy chain 5)
- COL2A1 (collagen type II alpha 1 chain)
- PAH (phenylalanine hydroxylase)
- FOXA2 (forkhead box A2)
- SHH (sonic hedgehog signaling molecule)
- C9 (complement C9)
- GAN (gigaxonin)
- NKX3-2 (NK3 homeobox 2)
- TNF (tumor necrosis factor)
- SRY (sex determining region Y)
- BOLL (boule RNA binding protein)
- ZEB2 (zinc finger E-box binding homeobox 2)
- GDF1 (growth differentiation factor 1)
- COIL (coilin)
- KIN (Kin17 DNA and RNA binding protein)
- COL10A1 (collagen type X alpha 1 chain)
- FAU (FAU ubiquitin like and ribosomal protein S30 fusion)
- CD27 (CD27 molecule)
- GFI1 (growth factor independent 1 transcriptional repressor)
- BMP2 (bone morphogenetic protein 2)
- STIM1 (stromal interaction molecule 1)
- STRAP (serine/threonine kinase receptor associated protein)
- ORAI1 (ORAI calcium release-activated calcium modulator 1)
- MOS (MOS proto-oncogene, serine/threonine kinase)
- SCD (stearoyl-CoA desaturase)
- HFE (homeostatic iron regulator)
- HMOX1 (heme oxygenase 1)
- GATA1 (GATA binding protein 1)
- ACD (ACD shelterin complex subunit and telomerase recruitment factor)
- CXCR4 (C-X-C motif chemokine receptor 4)
- MTM1 (myotubularin 1)
- HLX (H2.0 like homeobox)
- TLE5 (TLE family member 5, transcriptional modulator)
- FOXH1 (forkhead box H1)
- ARC (activity regulated cytoskeleton associated protein)
- KCNE1 (potassium voltage-gated channel subfamily E regulatory subunit 1)
- SPN (sialophorin)
- TTPA (alpha tocopherol transfer protein)
- MAL (mal, T cell differentiation protein (MAL blood group))
- PAX1 (paired box 1)
- IFNGR1 (interferon gamma receptor 1)
- ZIC3 (Zic family zinc finger 3)
- ADM (adrenomedullin)
- POLL (DNA polymerase lambda)
- SMAD2 (SMAD family member 2)
- FGFR3 (fibroblast growth factor receptor 3)
- COL9A2 (collagen type IX alpha 2 chain)
- APC (APC regulator of Wnt signaling pathway)
- POLE (DNA polymerase epsilon, catalytic subunit)
- TG (thyroglobulin)
- RAN (RAN, member RAS oncogene family)
- IL17C (interleukin 17C)
- HP (haptoglobin)
- MSC (musculin)
- C2 (complement C2)
- RUNX2 (RUNX family transcription factor 2)
- ELAVL1 (ELAV like RNA binding protein 1)
- BMPR2 (bone morphogenetic protein receptor type 2)
- PTER (phosphotriesterase related)
- DNAI1 (dynein axonemal intermediate chain 1)
- HCCS (holocytochrome c synthase)
- HBA1 (hemoglobin subunit alpha 1)
- CRELD1 (CRELD disulfide isomerase 1)
- SOX11 (SRY-box transcription factor 11)
- CD163 (CD163 molecule)
- RPS19 (ribosomal protein S19)
- ATRX (ATRX chromatin remodeler)
- MPL (MPL proto-oncogene, thrombopoietin receptor)
- CXCL10 (C-X-C motif chemokine ligand 10)
- GATA4 (GATA binding protein 4)
- BMP4 (bone morphogenetic protein 4)
- CFC1 (cryptic, EGF-CFC family member 1)
- C5 (complement C5)
- VIP (vasoactive intestinal peptide)
- TEAD2 (TEA domain transcription factor 2)
- CD19 (CD19 molecule)
- UVRAG (UV radiation resistance associated)
- TLX1 (T cell leukemia homeobox 1)
- ATR (ATR checkpoint kinase)
- STS (steroid sulfatase)
- CD4 (CD4 molecule)
- SOX10 (SRY-box transcription factor 10)
- MPO (myeloperoxidase)
- ECD (ecdysoneless cell cycle regulator)
- SF1 (splicing factor 1)
- RDH10 (retinol dehydrogenase 10)
- TNN (tenascin N)
- PKHD1 (PKHD1 ciliary IPT domain containing fibrocystin/polyductin)
- SELE (selectin E)
- BCOR (BCL6 corepressor)
- CDKN2B (cyclin dependent kinase inhibitor 2B)
- FAS (Fas cell surface death receptor)
- AIRE (autoimmune regulator)
- NMS (neuromedin S)
- GBA1 (glucosylceramidase beta 1)
- C3 (complement C3)
- CHAT (choline O-acetyltransferase)
- C7 (complement C7)
- KY (kyphoscoliosis peptidase)
- ACE (angiotensin I converting enzyme)
- DNAH7 (dynein axonemal heavy chain 7)
- MSN (moesin)
- MGA (MAX dimerization protein MGA)
- C6 (complement C6)
- BCL6 (BCL6 transcription repressor)
- CRP (C-reactive protein)
- STAT1 (signal transducer and activator of transcription 1)
- PBX1 (PBX homeobox 1)
- TPO (thyroid peroxidase)
